# abdominal 1 segment border muscle cell

Organism: Drosophila melanogaster
Source: FlyBase phenotype annotations (phenotypic class, or the anatomical structure affected)

Any muscle cell (FBbt:00005074) that is part of some abdominal 1 segment border muscle (FBbt:00058477).

Genes whose perturbation gives this phenotype (2):
- insc (inscuteable): insc<3> PMID:9347916
- numb (numb): numb<1> PMID:9428422

Identifier: FBbt:00000655
Synonyms: A1 SBM cell
Parent terms: is a A1-7 segment border muscle cell; is a abdominal 1 lateral transverse muscle cell; part of abdominal 1 segment border muscle
